# phosphoserine

Organism: Homo sapiens
Source: Harmonizome dataset GeneRIF Biological Term Annotations
Set type: biological term
Association: gene-biological term associations from literature-supported statements describing functions of genes
Measurement: association by literature curation

Genes (10):
- CDK11B (cyclin dependent kinase 11B)
- PSPH (phosphoserine phosphatase)
- BRCA1 (BRCA1 DNA repair associated)
- SEPSECS (Sep (O-phosphoserine) tRNA:Sec (selenocysteine) tRNA synthase)
- PLK1 (polo like kinase 1)
- PSAT1 (phosphoserine aminotransferase 1)
- SMAD2 (SMAD family member 2)
- KRT8 (keratin 8)
- PAXIP1 (PAX interacting protein 1)
- TP53 (tumor protein p53)
